canonical inflammasome complex
Rattus norvegicus, Gene Ontology annotations

A cytosolic protein complex that is capable of activating caspase-1.

Identifier: GO:0061702
Parent terms: is a protein-containing complex; part of cytosol
Child terms with annotated genes: IPAF inflammasome complex (4); NLRP1 inflammasome complex (4); NLRP3 inflammasome complex (8); AIM2 inflammasome complex (3); NLRP6 inflammasome complex (2)
Aspect: cellular component
Evidence codes: IBA biological aspect of ancestor; IEA electronic annotation; ISO sequence orthology; ISS sequence or structural similarity

Genes annotated directly (7):
- Dhx33 (DEAH-box helicase 33): part of, IEA; ISO
- Nlrc4 (NLR family, CARD domain containing 4): part of, IEA; ISO
- Nlrp1a (NLR family, pyrin domain containing 1A): part of, ISS; IEA; ISO
- Nlrp3 (NLR family, pyrin domain containing 3): part of, ISS; IEA; ISO
- Nlrp6 (NLR family, pyrin domain containing 6): part of, ISS; IBA; IEA; ISO
- Nlrp9 (NLR family, pyrin domain containing 9): part of, IBA; IEA; ISO
- Pycard (PYD and CARD domain containing): part of, IEA; ISO

Genes annotated directly: part of, IEA (13):
- Nlrc3 (NLR family, CARD domain containing 3)
- Nlrp10 (NLR family, pyrin domain containing 10)
- Nlrp12 (NLR family, pyrin domain containing 12)
- Nlrp14 (NLR family, pyrin domain containing 14)
- Nlrp1b (NLR family, pyrin domain containing 1B)
- Nlrp4 (NLR family, pyrin domain containing 4)
- Nlrp4a (NLR family, pyrin domain containing 4A)
- Nlrp4al1 (NLR family, pyrin domain containing 4A like 1)
- Nlrp4b (NLR family, pyrin domain containing 4B)
- Nlrp4f (NLR family, pyrin domain containing 4F)
- Nlrp5 (NLR family, pyrin domain containing 5)
- Nod1 (nucleotide-binding oligomerization domain containing 1)
- Nod2 (nucleotide-binding oligomerization domain containing 2)

Genes annotated directly: part of, ISO (6):
- Aim2 (absent in melanoma 2)
- Casp1 (caspase 1)
- Casp4 (caspase 4)
- Ddx3x (DEAD-box helicase 3, X-linked)
- Gsdmd (gasdermin D)
- Mefv (MEFV innate immunity regulator, pyrin)

Further genes annotated to more specific terms (3):
Casp12, Naip5, Naip6
